# telomere maintenance via telomere lengthening

Organism: Xenopus laevis
Source: Gene Ontology annotations
Aspect: biological process
Evidence codes: IEA electronic annotation; ISS sequence or structural similarity

Any process that contributes to the maintenance of proper telomeric length and structure by affecting and monitoring the activity of telomeric proteins and lengthening the telomeric DNA.

Genes annotated directly (2):
- stn1.S (STN1, CST complex subunit S homeolog): acts upstream of or within, IEA
- terf2ip.L (TERF2 interacting protein L homeolog): acts upstream of or within, ISS; IEA

Further genes annotated to more specific terms (4):
acd.L, acd.S, hmbox1.L, hmbox1.S

Identifier: GO:0010833
Parent terms: is a telomere maintenance
Child terms with annotated genes: telomere maintenance via telomerase (4)
